GO term: noradrenergic neuron development
Species: Bos taurus
Database: Gene Ontology annotations
Description: The process whose specific outcome is the progression of a noradrenergic neuron over time, from initial commitment of the cell to a specific fate, to the fully functional differentiated cell.
Identifier: GO:0003358
Synonyms: norepinephrine secreting neuron development
Parent terms: is a neuron development; part of noradrenergic neuron differentiation
Aspect: biological process
Evidence codes: IEA electronic annotation; ISS sequence or structural similarity

Genes annotated directly (3):
- ASCL1 (achaete-scute family bHLH transcription factor 1): involved in, IEA
- PHOX2B (paired like homeobox 2B): involved in, IEA
- INSM1 (INSM transcriptional repressor 1): involved in, ISS
